Organism: Drosophila melanogaster
Source: Gene Ontology annotations
Aspect: molecular function
Evidence codes: IDA direct assay; TAS traceable author statement

Genes annotated directly (1):
- VGAT (Vesicular GABA Transporter): enables, TAS PMID:20435823

Shown not to apply (1):
- aralar1 (aralar1)

Further genes annotated to more specific terms (3):
Gat aralar1 mah

GO term: gamma-aminobutyric acid transmembrane transporter activity
Enables the transfer of gamma-aminobutyric acid from one side of a membrane to the other. Gamma-aminobutyric acid is 4-aminobutyrate (GABA).
Identifier: GO:0015185
Synonyms: 4-aminobutanoate transporter activity; 4-aminobutyrate transporter activity; GABA transporter activity
Parent terms: is a amino acid transmembrane transporter activity; is a carboxylic acid transmembrane transporter activity
Child terms with annotated genes: gamma-aminobutyric acid:sodium:chloride symporter activity (1); gamma-aminobutyric acid:proton symporter activity (1); gamma-aminobutyric acid:proton antiporter activity (2)
